Organism: Rattus norvegicus
Source: Gene Ontology annotations
Aspect: molecular function
Evidence codes: IBA biological aspect of ancestor; IEA electronic annotation; ISO sequence orthology

Genes annotated directly (1):
- Trmt1 (tRNA methyltransferase 1): enables, IEA; IBA; ISO

GO term: tRNA (guanine(26)-N2)-dimethyltransferase activity
Catalysis of the reaction:guanosine(26) in tRNA + 2 S-adenosyl-L-methionine = 2 H+ + N(2)-dimethylguanosine(26) in tRNA + 2 S-adenosyl-L-homocysteine.
Identifier: GO:0160104
Synonyms: tRNA (guanine(26)-N(2))-dimethyltransferase activity; tRNA (guanosine(26)-N(2))-dimethyltransferase activity; tRNA (m(2)2G26)dimethyltransferase
Parent terms: is a N-methyltransferase activity; is a tRNA (guanine) methyltransferase activity
